Organism: Mus musculus
Source: miEAA, GO Annotations indirect mature

microRNAs (26):
mmu-miR-105, mmu-miR-1192, mmu-miR-129-1-3p, mmu-miR-129-2-3p, mmu-miR-129-5p, mmu-miR-150-5p, mmu-miR-1896, mmu-miR-1983, mmu-miR-291a-3p, mmu-miR-294-3p, mmu-miR-295-3p, mmu-miR-302a-3p, mmu-miR-302b-3p, mmu-miR-302d-3p, mmu-miR-3064-5p, mmu-miR-3085-3p, mmu-miR-3087-3p, mmu-miR-3110-5p, mmu-miR-3470b, mmu-miR-412-3p, mmu-miR-495-3p, mmu-miR-5101, mmu-miR-5125, mmu-miR-5127, mmu-miR-669b-5p,
mmu-miR-703

microRNA set: cohesin loader activity (GO:0061775)
